Organism: Homo sapiens
Source: Enrichr library Orphanet Augmented 2021
Set type: genes associated with a disease
Resource: http://www.orphadata.org/

Genes (102):
TMEM236, LCLAT1, ADGRG2, RASEF, USH1C, SLC34A2, KIAA1328, CHST9, PLCE1, MARVELD2, SLC19A3, EFCAB6, CXADR, CDH17, ANKS4B, CYP2C9, MUC17, SLC35A3, DCDC1, GRHL2, CFAP221, SCTR, ELF3, ATXN3, MIPOL1,
HNF4A, TEX9, FSIP2, PCDHA4, PBX1, SCIN, ABCC9, SULT1C2, ADAMTSL3, MUC3A, RPAP2, FYB2, CNKSR3, GCNT3, HNF1B, B3GALT5, LPP, PIGR, CHP2, CDH1, NR5A2, HSD17B2, PTPN3, SLC3A1, ACOT11,
OCLN, CP, INTU, SMAD2, CCDC122, PLEKHA5, ANXA13, ERN2, SLC6A20, C4BPB, BMPR1A, TMPRSS2, A1CF, SACK1F, TACC2, FRK, FAM47E, ATP10B, ARHGEF38, CFTR, FAM221A, PATJ, EPB41L4A, FUT2, UGT1A1,
SLC5A1, MARVELD3, NOPCHAP1, ADAM32, MIA2, ARHGAP28, BAZ2B, MYO5B, SPATA6L, DIP2C-AS1, EFHC1, PCCA, FAM3B, TBC1D8B, TMEM45A, IYD, PKHD1, CFAP69, EXPH5, CYP3A5, SPTLC3, NCMAP, GSTO2, SPINK1, CDKL5,
CACNA1D, SLC15A1

Gene set: Congenital bilateral absence of vas deferens ORPHA:48
